Cardiac Conduction Disease with or without Dilated Cardiomyopathy 2
Rattus norvegicus, Rat Genome Database disease ontology annotations

An autosomal recessive disorder characterized by AV conduction defects, with sinus node dysfunction, ventricular tachycardia, atrial arrhythmia, and hypertrophic cardiomyopathy present in some individuals. Caused by homozygous or compound heterozygous mutation in the Popeye domain-containing protein-2 gene (POPDC2) on chromosome 3q13.

Identifier: DOID:9009394
Synonyms: CARDIAC CONDUCTION DISEASE WITH OR WITHOUT CARDIOMYOPATHY-2; CCCM2
Parent terms: is a Cardiac conduction disease with or without cardiomyoopathy
Evidence codes: ISO sequence orthology

Genes annotated directly (1):
- Popdc2 (popeye domain cAMP effector 2): ISO from OMIM
